Transcription factor: Spi1 (Spi-1 proto-oncogene) (part 2 of 11)
Species: Mus musculus
Database: UniBind robust binding sites
Method: ChIP-seq peaks with a well-placed motif match, within 1000 bases of a transcription start site; from most of the collection's experiments

Genes with a site, most supported first, continued:
Nxt1, Tspyl3, Gm43674, Clk2, Gm8969, Gm43435, Mettl14, Egf, Bag1, Chmp5, Pars2, Ptp4a2, Necap2, C030018K13Rik, Rfc1, Btc, Ddx51, Noc4l, Pot1a, Irf5, Cep41, Cnot4, Trbv2, Tigd2, Copg1,
Gm5577, Plxnd1, Zfp61, 2310022A10Rik, Zfp619, Ctu1, ENSMUSG00000093107, Mir1839, Rsf1, Acer3, Sephs2, Gm44729, Prr14, Gm45413, Rnaseh2a, Psme3ip1, Rspry1, Slc12a4, Prmt2ip, Pigb, Pigbos1, Ccdc51, Tma7, Klhl18, Kif9,
ENSMUSG00000065935, Tbl1x, Mir223hg, Tram2, Gm28287, ENSMUSG00000044689, A830008E24Rik, Gm16565, ENSMUSG00000086350, Septin10, Sowahc, Tdg, B4galnt1, Cs, Ikzf1, ENSMUSG00000085652, ENSMUSG00000093168, ENSMUSG00000092626, ENSMUSG00000086674, Arhgef15, Rffl, Tmub2, Ubtf, Pitpnc1, Ppp2r5e,
Ubr7, Gm20604, Gon7, Gm28051, Zscan12, Scgn, Rfesd, Zswim8, Or5au1, Gm4606, Gm20957, Ift38, ENSMUSG00000116274, Wdr27, 1600012H06Rik, Zfp944, Zfp758, Clic5, F630040K05Rik, Zbtb14, ENSMUSG00000076229, ENSMUSG00000117754, Rnls, Dclre1c, Shld1,
Apmap, Gm43233, Sdcbp, Tut4, Gnl2, Srsf10, ENSMUSG00000085823, Nop14, Grk4, N4bp2, ENSMUSG00000106978, Selplg, Gm42913, Gm15842, Cyth3, Zfp800, Rncr4, Ubn2, Trbv3, Creb5, Sfxn5, H1f10, ENSMUSG00000106591, Gm5112, Tapbpl,
Mir7048, Blvrb, Gm44702, Gm45122, Klk1b16, 1700028J19Rik, 2410002F23Rik, Gm28496, ENSMUSG00000053360, Arap1, Zfp646, Pbx4, Lrrc25, Prdx2, Thsd8, Slc7a6os, Prmt7, 2810013P06Rik, Maml2, Bco2, Ireb2, Rbpms2, Spsb4, Slc7a3, Ribc1,
Smc1a, Sms, Eif2d, ENSMUSG00000096712, Cd244a, Gm32250, Lats1, ENSMUSG00000019865, Vta1, Mir6905, Foxo3, Gna15, ENSMUSG00000112539, Slc35e4, Gas7, Gm45027, Ccl4, 5830428M24Rik, Slc38a6, Cks2, Zfp456, Gm28041, Gapt, Anxa11, Zfp395,
ENSMUSG00000095663, Tonsl, Cacnb3, Dgkg, Rubcn, Pkmyt1, Itpr3, Zfp119b, Gm16712, Ranbp3, Togaram2, Fam13b, Rrp12, Ndor1, Tmem203, Coq4, Trub2, Nup214, Upp2, Sestd1, Slc43a3, Rpn2, Mroh8, Gm43671, Pgrmc2,
ENSMUSG00000105297, Rnf13, P2ry12, Ssr3, ENSMUSG00000048916, Rps3a1, Gm37933, Gm42819, Arln, 4933405D12Rik, Pdp1, 1700123M08Rik, C9orf72, ENSMUSG00000084828, Ecpas, Slc2a1, Sfpq, Gm43628, Myo1h, Pheta1, ENSMUSG00000104719, Eif2ak3, ENSMUSG00000097693, 1810044D09Rik, Gm20696,
Eif4e3, Srgap3, Gm44081, H4c16, Gm43969, Rps17, ENSMUSG00000085080, Pak1, Snord14a, Rps13, Gm44777, Gm42715, Dock1, Arhgef18, Cyp4v3, Borcs8, Rfxank, ENSMUSG00000079033, Dync1li2, ENSMUSG00000110630, Cwf19l2, ENSMUSG00000111167, Adam10, Gab3, Mir223,
Abcb7, Gm48280, Gm4799, Mgat1, Mpdu1, Mir1934, Chad, Gm11707, ENSMUSG00000043993, Mipol1, Zfyve1, Isca2, Npc2, Akt1, Gm11290, H2bc8, H2ac8, ENSMUSG00000104771, Nqo2, Caml, ENSMUSG00000114352, Ctsb, Zfp7, Gm49527, Pick1,
Gm49486, Slc61a1, Ppm1f, Dlg1, Setd4, Ppp2r5b, Stn1, Eif3a, Pmpca, Entr1, Rc3h2, Kynu, Acvr1, Tmem87a, Ganc, Polr1b, Tasp1, Dynlrb1, Adnp, Gm20490, Lxn, Gstm1, Pnisr, Cdkn2a, ENSMUSG00000081647,
Armc10, Fbxl13, Fosl2, Wsb2, Gm43661, Cox19, Pomp, E230016M11Rik, ENSMUSG00000107558, Gm22591, Zfp235, ENSMUSG00000093153, AI987944, Gm17102, ENSMUSG00000108783, Herc2, Gm34121, Chd2, Gm44851, Tomt, Pycard, Gm45785, Cdc16, Gtf2e2, ENSMUSG00000049476,
Tm6sf2, Cherp, Map1lc3b, Gm16237, Gm47230, Parp6, Myo9a, Senp8, Gm36033, Gm44503, Dnaaf4, 4930524O08Rik, Copb2, ENSMUSG00000051074, Amigo3, Zbtb33, Gemin8, Arfgef1, Nck2, Nrp2, Rhbdd1, Pla2g4a, Pigc, Gm38304, Zbtb18,
Cnih4, Mical1, Cstb, Tektip1, Fbxo7, ENSMUSG00000097692, Ppm1h, Slc16a7, Flt4, Slfn3, Atp5mc1, Rab5c, Dhx8, Smurf2, ENSMUSG00000099125, Cog1, ENSMUSG00000057160, Itpk1, Sugct, Rnf144b, 4833439L19Rik, Mctp1, Tmem167, Fam151b, Fhit,
Glud1, Shld2, Phf11a, Ephx2, Sorbs3, Fbxo43, Lrp12, Mrtfa, Snu13, Scn8a, Adprh, ENSMUSG00000097576, Zfp677, ENSMUSG00000092368, Ppp1r11, Pex6, Gm21981, ENSMUSG00000117069, Gm19696, Zfp35, Htr4, Tmem223, Tmem179b, Mrpl43, Twnk,
Gm19557, Add3, Gm13571, Gorasp2, Gm26558, Cnbd2, Scand1, Pex2, Tpd52, Mir3092, Abhd18, S100a8, Larp7, Zgrf1, Trmt10b, Tmem278, Gm26608, Insig1, Ywhah, ENSMUSG00000086422, Rell1, Gm43145, Grk3, Tfec, Capza2,
Gm15573, Lsm5, ENSMUSG00000108264, Gm44204, Slc41a3, H2aj, ENSMUSG00000105415, Zfp111, Fxyd5, Sphk2, Emp3, E030018B13Rik, Trim30a, Gm45205, Gm10584, B430010I23Rik, Vps4a, Disc1, Ptpn9, Cmtm6, ENSMUSG00000102721, Gm37045, Tmco1, Cox20, Gm48854,
Hacl2, Midn, Cactin, Gm30262, Zfp62, Trim11, 2310058D17Rik, ENSMUSG00000085088, Git1, Mir6932, Cbx8, Wdr89, Exd2, Cpsf2, Ndufb1, Zfp839, Inhba, Slc35b3, ENSMUSG00000096932, Tifab, Xrcc4, Gm41043, Mlnr-ps, Wbp4, 4930432J09Rik,
Obi1, Ndfip2, Rrm2b, ENSMUSG00000115249, Exosc4, Arhgap39, Apol10b, Rangap1, Tbc1d22a, ENSMUSG00000091050, Pak2, ENSMUSG00000085337, Ralbp1, Svil, ENSMUSG00000118358, ENSMUSG00000086600, Zfp236, Gm10524, Lcn6, Rxra, Zbtb6, Spi1, Cry2, Fmn1, Bmf,
Pdyn, Kif16b, Serinc3, Mocs3, Dpm1, Rbm38, E2f5, 6430590A07Rik, Gm24150, Rbm8a, 6330549D23Rik, Dennd2d, Caap1, Zyg11b, Smim12, ENSMUSG00000086159, Ost4, Gm18345, Psph, Pan3, Gm17172, Pde1c, ENSMUSG00000108118, Nr2c2, Gm44154,
ENSMUSG00000101191, Ppp1r13l, Kcnk6, Alkbh6, Uri1, Gm26247, Ap2a1, Sema4b, Gm44995, Aamdc, Ifitm6, Ing1, ENSMUSG00000087266, Myo9b, Haus8, Nup93, Sntb2, Wwp2, Tbcel, Dennd4a, Mrpl3, Celsr3, Trex1, Ccdc22, Gm36995,
Irak1, Mir718, Mir5132, Gm19200, Radx, Mfsd6, Sf3b1, Eef1b2, Ndufs1, Tsen15, Mrps14, Fcgr3, Pigm, Cnih3, Sf3a1, Ccdc157, Ascc2, Gm24000, Pus10, Pex13, Rtn4, Akap10, Ywhae, Unk, Slc38a10,
ENSMUSG00000085636, Jarid2, Rpl8, Racgap1, Cd86, Bnip1, Ppp2r5d, ENSMUSG00000117335, Gm31019, Hdhd2, Ark2n, ENSMUSG00000056682, Slc14a1, ENSMUSG00000048316, Pdk1, Gm11759, Nfatc2, Gm30074, Rusc1, Shc1, S100a3, Pigk, Galt, Ptbp3, ENSMUSG00000046145,
Zdhhc21, Srrm1, Mir700, 5830416I19Rik, Pds5a, Rnf10, Srsf9, Cct6a, Card11, Gm15083, Hrh1, C3ar1, Ing4, Gm44597, Gm17088, Ptpro, Pak4, Zfp790, Pnkp, Gm27252, Gm44752, Efl1, Saxo2, Nup98, Tmem41b,
Gm44891, Bnip3, Rasa3, Exosc6, Hsdl1, Dnaaf1, Aprt, Zfp846, ENSMUSG00000084706, Aifm1, Ctps2, Gm28095, Slc11a1, ENSMUSG00000113973, Ube2f, Platr1, H3f3a, Rpf2, Gamt, BC025920, Ykt6, Zpbp, ENSMUSG00000084769, Havcr2, Rpl26,
Plekhm1, Ddx5, Prps1l3, Nek9, ENSMUSG00000114091, Gpr137b-ps, Gm48776, Gm47460, Cenpp, Nol8, ENSMUSG00000114526, Slc71a2, Zfp429, Gm807, Fbxo34, Pip4p1, Tsc22d1, Lratd2, Pla2g6, Phf21b, Spmip11, Fkbp11, Gm15729, Gm49226, C2cd2,
Zfp51, Gm49691, Pgp, Satb1, Man2a1, Gm31645, Rela, Gm20395, Ldb1, ENSMUSG00000110210, Mrc1, Mapkap1, Dnajc17, Zfyve19, Fabp5, Rapgef2, ENSMUSG00000074513, Atp1a1, Lrriq3, Fpgt, Dennd4c, Gm43811, Gm43343, 4930425K10Rik, Lin54,
Zfp326, Gm15747, ENSMUSG00000099068, Txnrd3, Lpar5, Lrp6, 1110004F10Rik, Cd2bp2, Gm44674, Ctbp2, Inpp5a, Lrp2bp, Ankrd37, Marchf1, Jak3, Lonp2, Rbl2, Rpl13, ENSMUSG00000064450, Dync2h1, Gm47154, Arid3b, Syncrip, Nudt16, Gm34425,
Exosc7, Zdhhc3, Sema4c, Ccdc181, Mia3, Angel2, Smim24, ENSMUSG00000054027, Gm34921, Papolg, ENSMUSG00000087058, Rab11fip4os1, Cdc27, Myl4, Gprc5c, Matn3, H1f6, Wdr41, Hr, Tnrc6b, Map3k13, 1300002E11Rik, Prss22, Sgo1, Plin3,
ENSMUSG00000096415, Synpo, Csnk1a1, Ffar4, Pyroxd2, Dnajc1, Ntng2, Pax6, Ccdc34, ENSMUSG00000093752, Samd10, Gm5150, Hps3, Gfm1, Sec24b, Mob3b, Gne, Eps15, ENSMUSG00000080597, Mtfr1l, ENSMUSG00000059291, Selenoi, Cep135, Rps15a-ps5, Rnf34,
Gtf2ird2, Rnf6, Gm13852, Zfp398, Abcg2, ENSMUSG00000088699, Eno2, Ddx47, Tarm1, Zfp444, Zfp574, Uqcrc2, Gm45112, Tspan4, Cnot7, Vps37a, ENSMUSG00000088460, Fhod1, Gabarapl2, Dcun1d5, St3gal4, ENSMUSG00000087052, Eif2s3x, Pbdc1, ENSMUSG00000097797,
Fzd7, ENSMUSG00000089838, ENSMUSG00000103983, Aida, Brox, Ahi1, ENSMUSG00000111171, Tbc1d32, Gm40723, Utp20, Tspan8, Dnajc14, Thg1l, Cntrob, Trappc1, Dph1, Tmem100, Tac4, Mir1932, Gm53034, Evl, Gm48079, Aoah, Gm5086, Paip1,
Gm32307, Tm9sf2, ENSMUSG00000085615, I730030J21Rik, Senp7, Nherf2, Pigq, Adamts10, Epc1, ENSMUSG00000091695, Myrf, Poll, Dpcd, 6530402F18Rik, Tbc1d13, Zfp106, Kat14, Pet117, Blcap, Cdh22, Mir8099-1, ENSMUSG00000106063, Ampd2, Melk, Gm12596,
Tle1, Nrdc, Nasp, Zmym6, Gm13059, Pgm2, Septin11, Gm43173, Eif2ak1, D5Ertd605e, ENSMUSG00000106874, Lsm8, ENSMUSG00000003271, Polg, ENSMUSG00000108599, Trim12c, Tufm, Arhgef7, Frg1, Hand2os1, Slc18a1, Wdr59, 4930581F22Rik, Nxpe1-ps, Atm,
Plscr1, Topbp1, Prss50, ENSMUSG00000111533, Ccdc13, Zfp280c, Sh3kbp1, Mospd2, Sdhaf4, ENSMUSG00000102495, Wdr12, Glb1l, Stk16, Gm37954, Ndufs2, Gm37010, Pea15a, Gm26801, H3f3aos, Kiss1r, R3hdm4, Arhgap45, Actr6, ENSMUSG00000090665, Mir7671,
Zzef1, Cyb5d2, Ssh2, Mrm1, Dhx40, Rpl38, Fn3krp, Gm20702, Esyt2, Gm48778, Nup153, Idnk, Gm48295, Gga1, Nrros, Lnpep, Rnf8, ENSMUSG00000098374, ENSMUSG00000117376, Akap8, Ccnd3, Eml4, Rmc1, ENSMUSG00000095437, Prelid2,
Rps14, Uqcc3, Klf9, Smndc1, ENSMUSG00000117768, Pfkfb3, Urm1, ENSMUSG00000086546, Cstf3, Tmem230, Anxa5, 1810062G17Rik, Mir7009, Map9, Sema6c, Mcub, Usp45, Gm12609, Aunip, Maco1, C1qb, Wrap73, Gm43177, Ube2k, Fip1l1,
Polr2b, Noa1, Areg, Galnt9, Vkorc1l1, St7, Gm42852, Nrf1, Ube2h, 1700095J07Rik, Agbl3, Brpf1, Gm44686, Il18bp, Gm22504, Tlcd3b, Elavl1, ENSMUSG00000110178, Atp6v1b2, Mpv17l2, Rpl18a, Edc4, Trappc2l, Galns, Gm37842,
Csk, Clk3, Paqr5, Gm16759, Parp3, Ndufaf3, ENSMUSG00000103103, Otud5, Rtl5, Tcea1, Pid1, Ddx18, Aspm, Edem3, 2810414N06Rik, Hace1, Gstt2, Nup107, Nhp2, Cdc42se2, Mrpl55, 2610507I01Rik, Tsr1, Rilp, Psmb3,
Dhx58, Jmjd6, Mettl23, Ccdc88c, Yae1d1, Gm47754, Xpo4, Fgf9, ENSMUSG00000077737, Slc38a2, Calcoco1, Tfrc, Gm45029, Rnps1, D330041H03Rik, H2-T10, Adgrf1, Trem3, Kat2b, Rasgrp3, Gemin6, Ldlrad4, Otub1, Il33, Erlin1,
Cacfd1, ENSMUSG00000086813, Tnfsf10, Erich6, Gm43010, Gm11934, Xpa, ENSMUSG00000083979, Lypla2, Scarb2, Gm42550, Ints1, Tnrc18, Gm13844, Ndufb2, Gm16272, Setmar, Mbd4, Ift122, ENSMUSG00000093105, Zfp715, ENSMUSG00000109602, Arfip2, ENSMUSG00000089847, Gm45799,
Sbf2, Zfp688, ENSMUSG00000108531, Gipc1, Slc36a4, Fdx2, Gm49373, Arcn1, Cfap68, Fdxacb1, Gm48292, Pias1, 2300009A05Rik, Zmat1, Tbc1d8b, Phka2, ENSMUSG00000102231, ENSMUSG00000084817, Elk4, Gm37768, Chst3, ENSMUSG00000098057, Inpp5j, Mtif2, Clint1,
Prpsap2, Sgsm2, Mmd, B230217C12Rik, Dusp3, Cfap97d1, Fdxr, Egln3, Sec23a, Gm46355, ENSMUSG00000113707, Syne3, Tasor2, Zfp708, Pik3r1, Ecd, Fam149b, Ktn1, Gm49120, Dleu2, Gm33299, Gm38144, Timmdc1, Kctd5, Ercc3,
Paip2, Hars2, Rasgrp2, ENSMUSG00000118354, ENSMUSG00000088340, Hnrnpa3, Gm24574, Cerkl, F2, Phf21a, Rad51, Siglec1, Hck, Gm11462, Gm42663, Rngtt, Tbc1d2, Ndc1, Ago3, Lzic, Nmnat1, ENSMUSG00000105800, Gsap, Lcorl, Get4,
Akr1b1, Gm6681, Gpr162, Dera, Inafm1, Prkd2, Gm44561, Siglece, Nucb2, Itpripl2, Ino80e, Hirip3, Cttn, 4921524J17Rik, 1700051O22Rik, Znrf1, Sesn3, Matcap2, Slc37a2, Grik4, Nptn, Gm20648, ENSMUSG00000092915, Mir191, Ikbkg,
Amer1, Fancb, ENSMUSG00000101223, ENSMUSG00000088371, Gm47770, Gopc, P4ha1, Agpat3, Mob3a, Sirt6, Morc2a, Etaa1, ENSMUSG00000086468, Hnrnph1, Rad50, Gm24198, ENSMUSG00000093341, Zfp207, Rad51d, Ube2z, Mrpl10, Lrrc46, Mif4gd, Mrpl12, Entpd5,
Bbof1, Gm17083, Gm47523, Hk3, Uqcrb, Ramacl, Clptm1l, Vdac2, Gm7666, Triobp, Rpl3, ENSMUSG00000105167, Serhl, Wnt1, Cox14, Rimbp3, Klhl6, C730014E05Rik, Ift140, ENSMUSG00000118107, Uhrf1, Khsrp, Rab12, ENSMUSG00000097154, Gm50163,
Pura, Poli, Ms4a7, Ms4a4c, Wbp1l, Cacul1, ENSMUSG00000092655, Gpr107, D330023K18Rik, Iftap, Nol4l, Sgk2, Slc12a5, ENSMUSG00000084033, Slc72a1, ENSMUSG00000105023, Mir3095, Gm12543, C630043F03Rik, ENSMUSG00000087659, ENSMUSG00000098385, A430005L14Rik, Dmtf1, Slc4a1ap, Supt7l,
Gm9958, Sec31a, Bhlha15, Sec61a1, Gm44430, Gm26982, Gm19434, Trim34a, Kdm8, Mcf2l, Zfp882, Prmt9, Gins3, Qtrt1, Gm16853, Zfp810, Mir7086, 1110059G10Rik, Kif15, Tmem164, Tceanc, Ubxn4, Gm28694, Gm16548, Mtrf1l,
Pan2, Tug1, Fbxl20, Brca1, Polg2, Sypl1, 4933406C10Rik, Snapc1, ENSMUSG00000113722, Gm15995, Gcnt2, Gm32834, Lpcat1, Zfp825, Gm49763, Naip6, Gm49101, Rnase4, Rcbtb1, Mtbp, Mrpl13, Sntb1, Zfp414, Hdgfl2, Gm49944,
Cdc42ep3, Bambi, Smim3, ENSMUSG00000118100, Ms4a6b, Rfx3, Entpd1, Gm38377, Or4c116, ENSMUSG00000085448, Eif6, Gm16098, Tgif2, 5730471H19Rik, Mybl2, 0610039K10Rik, Ogfr, Sirpd, Flad1, Pygo2, Gm9408, Dnajb4, Zcchc7, 9630013D21Rik, Smap2,
Fam76a, Man1c1, Gm25918, ENSMUSG00000105459, Gm43717, Art3, Anxa3, ENSMUSG00000104576, Mir7228, Snx10, Mad2l1, Sec13, Raf1, ENSMUSG00000107994, Pianp, Stk38l, Zfp773, Gm20479, Pld3, Zfp780b, Gm45135, Klk1b11, Bax, Arl6ip1, Lyrm1,
Zfp764, ENSMUSG00000087981, Gm20422, ENSMUSG00000087685, Nfatc3, Zfhx3, Gm27011, Gm48081, Elovl5, Phip, Ctsh, Wdr45, Gm45208, Bcap31, Abcd1, Mageh1, 9530051G07Rik, Hdlbp, Ikbke, Arhgap30, Slamf8, Gm31728, Cenpf, Smarcb1, Dohh,
Pwp1, Peli1, Vps54, Acyp2, Mat2b, Fxr2, Nle1, Mmp28, Gm22059, Hspb9, ENSMUSG00000085733, ENSMUSG00000086733, Syngr2, Gm20708, Foxn3, Cyp46a1, Gm266, Serpinb6b, Serpinb9, Bloc1s5, Gm47400, Hivep1, Gm15326, ENSMUSG00000105501, Acin1,
Mir6539, Gm49417, Drosha, 6030458C11Rik, Fam91a1, Tmem71, Eppk1, Maff, Zc3h7b, Pcyt1a, Pla1a, 6330415G19Rik, Elob, Prss27, Gm49909, Myl12a, Mtpap, Riok3, Hars1, Aldh3b1, Taf3, Trdmt1, Mir7655, Psmd14, Slc12a6,
Gm14009, Rassf2, Ppp1r16b, Ddx27, Skil, Maml3, Ccnl1, Gm37305, Gm16000, S100a6, Mrps21, C920021L13Rik, Gbp7, Fubp1, Pip4p2, Yars1, S100pbp, Xkr8, Plod1, Kmt2c, Mapre3, Depdc5, Slc75a1, Man2b2, Gm43183,
Srp72, Kctd10, Ube3b, Ankrd13a, 4930515G01Rik, Rabgef1, ENSMUSG00000029720, Lrch4, ENSMUSG00000106478, Bri3, Tbxas1, Alms1, Phc1, Clec4a4, Tnfrsf1a, Klra2, Itpr2, Tfpt, Wdr87, Cox7a1, Kmt2b, Mir3569, Gm45096, Gm18905, Ccdc90b,
ENSMUSG00000109002, Rexo5, Eri2, Ate1, Tnfrsf23, Ccnd1, Gm45555, Gm45267, Cep295, Vwa5a, Rdx, Acp3, Mir425, Ctdspl, Stag2, ENSMUSG00000087365, Dnase1l1, Cnot11, ENSMUSG00000098850, Slc19a2, Gm32569, Alyref2, ENSMUSG00000091993, Gm37306, Aldh8a1,
Jmjd1c, Ube2g2, Slc17a8, Slc35e3, Ctdsp2, Ankrd52, Eldr, Top3a, Ccl12, H3f3b, Trim65, Gm11724, F730043M19Rik, Pnpla8, Gm47096, Pygl, ENSMUSG00000113052, Snw1, Bag5, Ighv8-6, ENSMUSG00000106325, H2ac15, H2bc15, ENSMUSG00000105580, Cage1,
Rgs7bp, Ltb4r1, Retreg1, Kctd17, L3mbtl2, Gm25805, Gm15591, Mir99b, ENSMUSG00000092277, Ticam2, Isoc1, Gm47242, Gm52981, Sptan1, Gm13556, Trim44, Ivd, Hdc, Cst7, Itch, Plk4, Gm24382, Lekr1, Fhdc1, Etv3,
Gm43121, Dennd2c, Snora24, ENSMUSG00000104960, Gm43006, Bcl10, Gng5, Gm11827, Trmo, Kdm4c, ENSMUSG00000085482, ENSMUSG00000087540, Ak2, Ubr4, Plekhn1, Abcg3, Coro1c, P2rx4, Gpr85, Gm44439, Slc6a12, Akap3, Vasp, Tomm40, Lncob1,
Map4k1, Eif4g2, Psma1, Arhgap17, Gm16044, Rnh1, Tnfrsf26, E230032D23Rik, Lsm1, Nrg1, Zmynd10, Praf2, Gm9051, Magt1, Msl3, Cnnm4, Il1r1, Il1rl1, Mettl21a, ENSMUSG00000101662, Sned1, Septin2, Sept2, Phlda3, Cfh,
Gorab, Scyl3, ENSMUSG00000094668, Gpatch2, H60c, Adgb, Arhgap18, ENSMUSG00000052426, Polr3b, ENSMUSG00000097309, Washc3, Plxnc1, 5730420D15Rik, Gm33377, Wif1, Mbd6, ENSMUSG00000092593, C1d, Fam222b, Itga2b, Fam20a, ENSMUSG00000112865, Tnfaip2, Eif5, Gm28044,
Gm17039, Zfp953, Comtd1, Pde12, Mir7672, ENSMUSG00000096052, Gm49307, Tinf2, Gm49067, Gm34589, Rimoc1, Gm2093, Mtdh, Vps28, Abcd2, Dip2b, Cela1, Tfb1m, 1700102H20Rik, ENSMUSG00000089622, Snx32, Gm50151, Mir6993, Stx3, Prune2,
Hps6, ENSMUSG00000103570, Kbtbd4, Ndufs3, Commd9, Usp8, Sppl2a, Nop56, Cds2, Gm14267, Gnas, Myef2l, Gyg1, Gm37199, Cks1b, Gm43088, Map3k7, Slc31a2, Zc3h12a, Rpsa-ps12, Nub1, Grpel1, 2210406O10Rik, Gm43181, Kmt5a,
Epo, Rnf216, Tes, Serbp1, Rbsn, Sumf1, Phb2, Emg1, Prpf31, Pira2-ps1, Prx, Mrps12, Sars2, Tyrobp, Chrdl2, Trim30c, Rassf7, Zfp958, Bag4, Snord13, Tti2, Mmaa, ENSMUSG00000097174, ENSMUSG00000109587, Rpgrip1l,
Fto, ENSMUSG00000064494, Nup133, Gm45890, Gm33053, Gm18587, Gm47818, Nme6, ENSMUSG00000070282, Map4, Gm37931, ENSMUSG00000097564, Prrc2c, Gm37145, Spata17, E030030I06Rik, Gm47580, Uqcc6, Spic, ENSMUSG00000082750, Ppp2ca, Mnt, Krt10, Smarcd2, ENSMUSG00000077830,
Gm48783, Enc1, A430057M04Rik, Ghr, ENSMUSG00000115339, Eif3h, ENSMUSG00000093387, ENSMUSG00000116058, Sp1, Rsph3b, Gm49719, Wdr90, Luc7l, Pi16, Nrm, Gm17315, Slc25a46, ENSMUSG00000092124, Dmxl1, Epg5, Atg2a, Prkg1, Optn, Gm14018, ENSMUSG00000085274,
1700113A16Rik, Clcc1, Fbxl4, Hmgcl, Usp48, Crlf2, Rph3a, Tfr2, ENSMUSG00000108207, Glcci1, Hoxa1, Hotairm1, ENSMUSG00000098537, Mrpl35, Aak1, Tmcc1, Irag2, 3110040N11Rik, Gm45016, Gm15994, Zfp768, Tnfsf13b, Tradd, Fbxl8, Cdyl2,
Eif3g, Gm47197, Pih1d2, Nkapd1, Uba7, Nbeal2, Tcaim, Usp9x, Jpx, ENSMUSG00000099189, Chm, Alg13, Ap1s2, Ercc5, Snora41, Gm26457, ENSMUSG00000105060, Rab7b, Sh2d1b1, Ifi207, Rhobtb1, ENSMUSG00000112623, Ndufs7, Gm48410, Zfp672,
Bcas3, Cdk5rap3, D030028A08Rik, ENSMUSG00000065944, Slc25a39, Abca6, Dcaf5, Coa8, Gm30239, Gfod1, Plk2, Cdkn3, Gm49189, Lgals3, Haus4, ENSMUSG00000040840, 1700123O20Rik, ENSMUSG00000072492, Ift88, Lrrc63, Tgif1, Srsf7, Ttc39d, Rnf125, Camk2a,
Ier3ip1, ENSMUSG00000117732, Cdc37l1, Dennd10, ENSMUSG00000102196, Cfap77, Rapgef1, Ext2, Mga, Trpm7, Tmem87b, Il1a, Zfp1001, Pcif1, Cebpb, Rtf2, LOC118568483, Gm17146, Snx27, Gar1, Mycbp, Laptm5, Gale, Tnfrsf18, Tlr1,
ENSMUSG00000105801, Rbm19, Gm42907, Ccl24, Psmg3, Gm26938, Pon3, Wasl, Gm14532, 2610306M01Rik, Gfpt1, C1s1, Ube2m, Zfp541, Map3k10, Zscan2, Rps15a, Fam53b, Uros, Bccip, Polb, Gm45237, Tmem123, Panx1, Hinfp,
Celf6, Tpm1, Anxa2, Hccs, Gm15246, Atp6v1h, ENSMUSG00000090031, Ncoa2, Gm37242, Gm37669, Gm15423, Gm37542, Phactr2, AU041133, Gm34574, Rars1, Sh3bp5l, Pmp22, Nlrp1a, Nlrp1c-ps, Mettl16, ENSMUSG00000085941, Ccdc43, Rhbdf2, Asxl2,
1110002L01Rik, ENSMUSG00000112829, Zbtb25, Gm30025, Aldh6a1, Lin52, ENSMUSG00000091087, Rala, ENSMUSG00000113528, Dusp22, Gm34466, Tpmt, Kdm1b, Zfp169, ENSMUSG00000053181, Mtrex, Dhx29, Fhip2b, Slc25a32, Dcaf13, Emc2, Gm10373, C030006K11Rik, Rbfox2, Pfkm,
ENSMUSG00000093897, ENSMUSG00000116957, Usp16, Gm6553, ENSMUSG00000117488, Haghl, Kifc1, 9130008F23Rik, Cenpq, Mmut, Gm17080, Zfp959, Smchd1, Cd14, Pcdhga1, Gm37118, Gm50368, Fen1, Tmem258, Gm5692, Uap1l1, Bub1, Stk35, ENSMUSG00000085010, Aurka,
Cstf1, ENSMUSG00000103293, Dcun1d1, Acad9, Slc7a11, ENSMUSG00000087142, 0610025J13Rik, ENSMUSG00000087307, Vps13d, Arhgap24, Atp2a2, Ran, Chchd2, Calu, Lncpint, Wdr91, Slc2a3, Zfp628, Sympk, Bcl2l12, Ppp1r15a, Gm44899, Pcf11, ENSMUSG00000083121, Gm45615,
Smg1, 4930583K01Rik, Nsmce1, A530010L16Rik, Smarca4, Gm47633, Psma4, AY074887, ENSMUSG00000095956, ENSMUSG00000111147, Msl2, Gm47111, Bclaf3, Rb1cc1, Cops5, Hes6, Asb1, Desi2, Disp1, Nopchap1, Gm11944, Ogdh, Pno1, Dnaaf10, Cct4,
ENSMUSG00000085665, Mir142b, Mir142, Gaa, Rps7, Zbtb1, Papln, H4c12, Hmgcr, Gm18134, Nim1k, Tcstv4, Rnaseh2b, Aco2, Ttll1, Galnt6, Fyttd1, Cdkn1a, H2-Oa, Rmp24, Zdhhc16, Exosc1, ENSMUSG00000087485, Arrdc1, Edf1,
Asb6, Stam2, Cd302, Bcl2l11, Pld1, Adar, Srsf11, Mos, Nudc, Acot7, Icmt, Gm34648, Gm15409, ENSMUSG00000085264, Impdh1, Gstk1, Ccdc77, Dmpk, Lipe, Zfp27, Lgi4, Plekhb1, Sult1a1, Bag3, Naxd,
Slc35e1, ENSMUSG00000097882, Gm45767, Pafah1b2, Bckdhb, Gm36278, Gm37563, Slc26a6, Sec22c, Ppp2r3d, C1galt1c1, Arhgef6, Dlg3, Cspp1, Aamp, Pnkd, Mff, Mir6353, Or10aa3, Drc8, Crybg1, Mir8104, Naca, Commd1, Commd1b,
Gm25296, Gm12223, ENSMUSG00000084020, Gm10428, Mfsd6l, Luc7l3, Cep95, ENSMUSG00000053499, Gm49029, Ddhd1, Kifc2, ENSMUSG00000097896, Hspa13, Gm49618, Rps2, Snora64, Snora78, ENSMUSG00000090101, Mapk8ip3, Capn15, Aif1, Spats1, Usp14, ENSMUSG00000117573, Pepf,
Lipn, Chuk, Gm50196, Pprc1, Naif1, ENSMUSG00000082508, Arl6ip6, ENSMUSG00000052371, Fkbp7, Inafm2, Terb2, Patl2, Snrpb, ENSMUSG00000085317, Gask1b, ENSMUSG00000102191, Anp32e, Csde1, Rps20, Gm24016, Otud6b, Btbd19, Arid1a, C1qa, 2510039O18Rik,
Gtf3c2, Zbtb49, Lyar, Gm43039, Tmem168, Mxd1, ENSMUSG00000093052, ENSMUSG00000083309, Dhdh, Siglech, Nsmce4a, Cracr2b, Noazfp, Lpcat2, Cdt1, Jrkl, Arih1, Uaca, Dbr1, Ogfrl1, Il18rap, Gm28411, Dnpep, Dusp28, Zranb3,
R3hdm1, Rgsl1, Or10aa1, ENSMUSG00000075162, Gm4924, Ppp1r12a, Mir6915, Gm16170, Csf2, ENSMUSG00000086039, Myh10, Adap2os, LOC108167922, Lrrc59, Hexim1, Ftsj3, Psmc5, Snhg16, Snord1c, Bcap29, Trappc6b, Gpr65, ENSMUSG00000113102, Gm45777, ENSMUSG00000088789,
Gpr137b, Gm11338, Gm47603, Cdc14b, Edil3, ENSMUSG00000097828, Tmem273, Gm49364, Parp4, Gm17233, ENSMUSG00000114980, ENSMUSG00000115715, Phf5a, Eif2b5, Gm49871, Ppm1b, 1110020A21Rik, Ammecr1l, Arhgef37, Mbp, ENSMUSG00000100529, Tctn3, Cwf19l1, Zdhhc6, Vti1a,
Zfp950, Gm13459, Ptpra, Csnk2a1, 2310005A03Rik, Rbm39, Sulf2, Bbs12, Gm20750, ENSMUSG00000087902, Gba1, Dpm3, Aph1a, Tifa, Rgs12, ENSMUSG00000029089, Gtpbp6, Gm42778, Gm43481, Ift56, Igkv8-21, Vgll4, ENSMUSG00000107946, Ercc1, 1600014C10Rik,
Mef2a, ENSMUSG00000087896, Or52b4i, ENSMUSG00000099803, Zfp553, Cfap46, Adam8, Arhgap10, Dnajb1, Junb, Brd7, Mlycd, Kcng4, Siae, Pcsk7, Rnf214, Drd2, Snupn, Commd4, Rora, Dnajc13, Slc6a20b, Kctd12b, Rnf149, Sgo2a,
Dcaf8, Hhat, ENSMUSG00000112146, Gm48546, Snx3, Pias4, Ikbip, Apaf1, ENSMUSG00000094523, Kics2, Osm, Ugp2, Gm12043, Zswim7, Ttc19, Ctc1, Spns3, Lsm12, Hdac5, Mir8101, Srp54a, Susd6, Gm47941, Gm47439, Ippk,
Arb2a, ENSMUSG00000093034, Tasor, Gm48949, Gm49256, Or4e2, Gm22379, Efr3a, ENSMUSG00000079242, Gm44502, ENSMUSG00000088286, ENSMUSG00000103481, Plcxd2, Zfp948, Gm50022, Ciao3, ENSMUSG00000103207, Cul7, Tmco6, Ndfip1, Tkfc, Ddb1, Gda, Fra10ac1, Dnmbp,
Gm38383, Slc25a12, Gm14029, Gm43714, S100a11, ENSMUSG00000097041, Mov10, ENSMUSG00000098108, Dnajb5, ENSMUSG00000028698, Gm5050, C130050O18Rik, Rac1, Trbv10, Gm6342, Gm28719, Fgd5, Bhlhe40, 0610040F04Rik, Tatdn2, Leng9, Trappc6a, Irf3, Myo7a, Taok2,
Spn, Gm44776, Clcn3, ENSMUSG00000054069, Mir7687, Ccpg1, Pierce2, Arhgef9, Paqr8, 6720483E21Rik, Gm37354, Plekhb2, Gm37909, Gm17767, Insig2, Btg2, Gm38009, Amd1, Rtn4ip1, Gm48074, Pofut2, Gm10941, Ncln, Lyz2, Gm4129,
Usp15, ENSMUSG00000099088, Ppm1d, Kpnb1, Tnrc6c, ENSMUSG00000113587, Trappc12, Mettl28, Psma6, H4c11, ENSMUSG00000089131, ENSMUSG00000097793, Mettl3, Gm49510, Tomm22, 4930483J18Rik, Creld2, Alg12, Rapgef3, Tfap4, Gm15897, Ranbp1, Trmt2a, Ap2m1, ENSMUSG00000083226,
Zfp229, Abca3, Gnl1, Prr3, Zfp119a, Wdr55, Fbxo15, Timm21, Rbm4, Ermp1, Gm50440, Rsu1, Gm13270, Ddx31, Gtf3c4, Prdm12, ENSMUSG00000085224, ENSMUSG00000000562, Lmo4, ENSMUSG00000082649, Invs, Tnfsf15, Rsrp1, Fuca1, Padi2,
4930455G09Rik, Gm43809, Wdr19, ENSMUSG00000106783, Gm13862, Zfp212, Zfp467, 9130019P16Rik, Apobec1, Klri2, Strap, Klk1b27, Gm44861, ENSMUSG00000074024, Rab30, Arrb1, Swap70, Il27, Mapk3, Abhd13, Tmem38a, Dhx38, Txnl4b, Fam76b, Spa17,
Nlrx1, Jaml, Rpl39, Mir8096, Mdm4, Gm29257, Acbd3, Mfsd4b3-ps, Gm35028, ENSMUSG00000064317, Gm47015, Sros1, Tspan31, A730063M14Rik, Ccnjl, Alox8, Kcnab3os, Myo1c, B230206L02Rik, Prkar1a, Pgs1, Sirt7, Mir6936, Batf, Lyst,
Zkscan3, Acot13, Tdp2, A530084C06Rik, Fam50b, Gm18398, Samd4, Ipo5, 4930402D18Rik, Catsperq, Vdr, ENSMUSG00000116840, Gm48978, Zfp952, Pold4, BC037704, Arl5b, Nsun6, Ncs1, Ppp6c, Gpr155, ENSMUSG00000087176, Calcrl, P2rx3, Snord17,
Srsf6, Pigt, Cass4, S100a13, S100a1, Lysmd1, Scnm1, Cers2, ENSMUSG00000093424, Spata1, Tmem64, ENSMUSG00000084408, Tmem35b, Ctnnbip1, Slc35f6, Mir5625, Gm43795, ENSMUSG00000106863, Cdc7, Asl, Trbv1, Gm43936, ENSMUSG00000042087, Bicra, Irgq,
Supt5, Actn4, Rpl13a, Tsg101, Il15, Farsa, 1700030J22Rik, Klhdc4, ENSMUSG00000077421, Aagab, Aqp9, Lyzl4, Ccr5, Gm14846, Huwe1, Gm28981, Lancl1, Spata3, Or6b2b, Gm37174, Map3k19, Gm34882, Rmnd1, Dcph1, Gm33056,
Mcm9, Adarb1, Eea1, Helb, ENSMUSG00000088393, Fam161a, ENSMUSG00000105756, Atp2a3, Nf1, Suz12, Tefm, Pdk2, Cd300c2, Cbr2, Pole2, Gm47545, Timm9, 2700049A03Rik, Dpf3, Atp5mj, ENSMUSG00000084788, Cmah, ENSMUSG00000096212, ENSMUSG00000113626, Zfp729b,
Sema3g, ENSMUSG00000093452, Phf11d, Esco2, Ptger4, Asap1, Mroh1, Zcrb1, Pphln1, Gm49437, ENSMUSG00000116506, Csrnp2, Npff, Dnm1l, Cd200r1, Zfp760, Gprasp3, Ap3s1, Atg12, ENSMUSG00000087838, Sorbs1, Oga, Fbh1, Ankrd16, Yme1l1,
Mastl, AA645442, Gm37169, Hspa5, Rpusd2, Sord, Platr27, Lrrc34, Lrriq4, Bltp1, ENSMUSG00000102510, Ssr2, Ciart, Ankrd35, Nras, Taf13, Ap1ar, Gm43653, Gm43350, Dpy19l4, Dph2, Plekhm2, Tnfrsf14, Wdr86, Lrpap1,
Gm42646, Sowahb, Uspl1, Gm28053, Prr15, ENSMUSG00000106755, Tsen34, Gm53033, Ccdc97, Gm45845, Ldaf1, ENSMUSG00000109445, Gm43580, Dcun1d2, ENSMUSG00000107742, Slc9d1, Arrdc2, Wdr83, Wdr83os, Ccl22, Drc7, Fam89a, Rbm34, Fut4, Prdm10,
4930517E14Rik, Gm50488, Naa80, 1700020M21Rik, Gm29649, Rftn2, ENSMUSG00000097649, Niban1, Gm37519, ENSMUSG00000102432, Gm48483, Gm48065, Ddx50, ENSMUSG00000112082, ENSMUSG00000118486, Msantd5l, Utp6, Becn1, Metrnl, Syne2, Calm1, Psma2, Mrpl32, C230035I16Rik, Bicd2,
Ankra2, ENSMUSG00000100162, ENSMUSG00000115641, Puf60, A430088P11Rik, Gramd4, Kcnh3, Hacd2, Nfkbiz, Crebrf, Rnf5, Gm9320, Birc6, Epas1, Pcyox1l, Napg, Snx15, Fermt3, Lzts2, Cfap43, Mymk, Dusp19, Mfap1b, Cfap61, Fkbp1a,
ENSMUSG00000087433, Ankub1, Ppm1l, Il11ra1, Gba2, Erp44, Tusc1, Zmpste24, Adprs, Rpa2, Tmco4, Ctrc, Eno1, Gm16008, Gm43610, Agbl5, Exoc1, Mrpl1, Lat2, Gm38276, Gm28720, Clec4b1, Clec7a, ENSMUSG00000082691, Gm44970,
ENSMUSG00000108592, Eif3k, Zfp629, Fnta, Asah1, Agrp, Gm5914, Zc3h12c, Scamp2, Tent5a, Cyb5r4, ENSMUSG00000102324, Ulk4, ENSMUSG00000110863, Ammecr1, Acot9, Gm37277, Gm37535, Stradb, Trak2, Smarcal1, Sp100, Gm17017, Fcrlb, Hdac2,
Gm36229, ENSMUSG00000111487, Eml6, Arf1, Adprm, Sco1, Gabarap, Gm12311, Mgl2, Rps12-ps19, Pum2, ENSMUSG00000113926, Nudt14, Gm35160, Gm3604, ENSMUSG00000095876, Gcnt4, Utp15, Lrrc70, 3830408C21Rik, Cryl1, Polr2k, Twf1, Senp1, ENSMUSG00000097150,
Or2l5, 9030404E10Rik, ENSMUSG00000023809, Mrps18b, Ppp1r10, Slc29a1, Foxp4, Mpnd, Zfp24, 1700065O20Rik, Phax, Aldh7a1, Mrpl21, Ighmbp2, Ndufs8, Pdzd8, ENSMUSG00000117790, Hnmt, Gpsm1, ENSMUSG00000050592, Lrsam1, Ssrp1, Trp53bp1, Duoxa1, Lamr1-ps1,
4933417G07Rik, Rprd2, Alg14, Zzz3, Bsdc1, Zfp268, Gm42882, Gpr146, Brat1, Zfp282, Gimap1, Gm15856, Eps8, Etfrf1, Bloc1s3, ENSMUSG00000108332, Fbxl19, ENSMUSG00000108614, Adam3, Tm2d2, 2500002B13Rik, Ocel1, Dnaja2, Ca7, Esrp2,
1810019D21Rik, Gins2, ENSMUSG00000097773, Zfpm1, Dnmt1, Gm25346, Gm22060, Usp3, Usp19, Dhx30, Zc4h2, Hsd17b10, Kdm5c, Rbbp7, ENSMUSG00000089471, Nab1, Ddx59, 9230116N13Rik, ENSMUSG00000102817, Dedd, Zbtb2, Gm26577, Vpreb3, Mknk2, Tjp3,
Eid3, Mir1931, ENSMUSG00000112029, Drg2, Clec10a, Lyrm9, Cep112, Msgn1, Snx6, Gpr68, Gm18340, Wrnip1, Hnrnpk, Gm49024, Kmt2d, P2rx6, Lrrc74b, Trmt10c, Gm49617, Fam234a, ENSMUSG00000092219, Mrpl14, Tmem63b, Tfeb, Tnfaip8l1,
Washc1, Cebpz, Ndufaf7, Pcdhac2, Marchf5, Tmem62, ENSMUSG00000105465, Asxl1, 2500004C02Rik, Edem2, Wfdc16, Gatad2b, Gm43158, ENSMUSG00000105797, Mms22l, Plaa, Mob3c, Utp11, Inpp5b, Plb1, Slc30a9, Antxr2, Gm42759, Atxn2, Sbno1,
ENSMUSG00000099144, Nipsnap2, Hip1, Gm45234, Cnot3, Mboat7, Plaur, Zfp940, Gm26554, Furin, Il16, Or52f1-ps1, Asphd1, Gm15718, 9430038I01Rik, Smim7, Nudt7, ENSMUSG00000091952, Slc44a2, Gm39302, Zbtb44, Polr2m, Dipk2a, Nprl2, Cyb561d2
